GO term: allantoinase activity
Species: Escherichia coli K-12
Database: Gene Ontology annotations
Description: Catalysis of the reaction: allantoin + H2O = allantoate.
Identifier: GO:0004038
Parent terms: is a hydrolase activity, acting on carbon-nitrogen (but not peptide) bonds, in cyclic amides
Aspect: molecular function
Evidence codes: IBA biological aspect of ancestor; IDA direct assay; IEA electronic annotation

Genes annotated directly (1):
- allB (allantoinase): enables, IDA PMID:11092864; IDA PMID:12486048; IEA; IBA
